# GOBP_MITOCHONDRIAL_MRNA_CATABOLIC_PROCESS

Organism: Mus musculus
Source: MSigDB 2026.2.Mm, GO biological process

mitochondrial mRNA catabolic process

Members (5):
- Pnpt1 (polyribonucleotide nucleotidyltransferase 1)
- Supv3l1 (suppressor of var1, 3-like 1 (S. cerevisiae))
- Lrpprc (leucine-rich PPR-motif containing)
- Pde12 (phosphodiesterase 12)
- Slirp (SRA stem-loop interacting RNA binding protein)

Exact source: GO:0000958
